# Lupus Erythematosus, Discoid

Organism: Homo sapiens
Source: DisGeNET, curated associations
Class: Disease or Syndrome

Associated genes (5):
- CYBB (cytochrome b-245 beta chain): score 0.43; GENOMICS_ENGLAND; 0 papers
- C2 (complement C2): score 0.32; GENOMICS_ENGLAND; 2 papers
- CR2 (complement C3d receptor 2): score 0.32; GENOMICS_ENGLAND; 1 papers
- C5 (complement C5): score 0.30; GENOMICS_ENGLAND; 1 papers
- TSPYL2 (TSPY like 2): score 0.30; GENOMICS_ENGLAND; 0 papers

UMLS: C0024138
